# galactosemia

Organism: Homo sapiens
Source: Harmonizome dataset GeneRIF Biological Term Annotations
Set type: biological term
Association: gene-biological term associations from literature-supported statements describing functions of genes
Measurement: association by literature curation

A carbohydrate metabolic disorder that involves a defect in galactose metabolism resulting in toxic levels of galactose 1-phosphate in various tissues. (Human Disease Ontology, DOID_9870)

Genes (7):
- AMH (anti-Mullerian hormone)
- FSHB (follicle stimulating hormone subunit beta)
- GALE (UDP-galactose-4-epimerase)
- GALK1 (galactokinase 1)
- GALT (galactose-1-phosphate uridylyltransferase)
- NOX1 (NADPH oxidase 1)
- UGT8 (UDP glycosyltransferase 8)
